N-terminal peptidyl-L-cysteine N-palmitoylation (GO:0018009)
Mus musculus, miEAA, GO Annotations indirect mature

microRNAs (3):
- mmu-miR-362-5p
- mmu-miR-292a-5p
- mmu-miR-290a-5p
